VCAP
Homo sapiens, Harmonizome dataset COSMIC Cell Line Gene Mutation Profiles

Human prostate cancer cell line. (BRENDA Tissue and Enzyme Source Ontology, BTO_0003215)

Set type: cell line
Association: gene-cell line associations by mutation of gene in cell line
Measurement: gene mutation by data aggregation

Genes (280):
ABTB3, ACOD1, ACOX2, ACSM4, ACTR3B, ADAMTSL2, ADGRD1, ADGRE2, ADGRF4, ADORA3, AHNAK2, AHSG, ALG12, ALPK3, AMPD3, ANK1, ANKRD17, ANKRD36C, ANO3, APOL6, ARID3B, ATP1A4, ATP6V0A2, BCLAF1, BIN2,
BTAF1, C1QTNF12, CAMTA1, CARD8, CARM1, CASP10, CCDC102B, CCDC88A, CCND1, CD2, CELF4, CENPF, CFAP43, CFAP97, CHTF18, CLASRP, CLCA1, CLCA4, CLUH, CNTNAP3B, COL1A1, COQ10A, CPAP, CR1L, CRTC1,
CSNK1G3, CSPG4, CTNNA2, DDHD2, DENND2C, DEPDC4, DHX34, DOCK4, DPH6, DPP10, DTD1, DUSP3, EAPP, ECEL1, ELFN1, EOMES, EPB41L3, EPHA6, ESCO1, F13B, FAM110C, FAM120A, FAT3, FAT4, FBF1,
FBN3, FBXL14, FBXW10, FER1L6, FIGN, FLG2, FLT4, FNDC3B, FRAS1, FXYD5, GAB2, GABBR2, GABRE, GATM, GCN1, GFM1, GGNBP2, GRM6, GZMB, H3C1, HEATR5A, HNF4A, HRH1, HUNK, IGSF3,
IKBKE, IKZF1, IQCE, ITGAE, ITGB2, IZUMO4, KAT6B, KATNIP, KDM4C, KIAA1671, KIF12, KIF26A, KRT6A, KRTAP5-4, KRTAP9-8, LAMP1, LHX2, LIPE, LRP4, LSM10, LSP1, LTN1, LY9, LYVE1, MAGEC1,
MAP4K4, MBD6, MBL2, METTL8, MGMT, MINDY1, MKS1, MOCS1, MSH6, MUC1, MUC12, MUC16, MUC4, MUC6, MYBPC2, MYO1G, NACA, NBPF10, NCKAP1, NCOR2, NES, NKD2, NLGN4X, NMUR1, NOS1AP,
NOX5, NPAS3, NPC1, NPHP4, NRSN2, NUFIP2, NUP160, NYAP2, OBSCN, OR1A2, OR1E1, OR4C16, OR52N4, OTX1, PALLD, PANK1, PAPOLA, PARP12, PCDH9, PCDHA5, PCK2, PCLO, PDS5B, PDXDC1, PGBD5,
PIEZO1, PIEZO2, PITPNM2, PLAAT3, PLEC, PLPP4, POC5, POFUT1, POU6F2, PPP1R13B, PRB2, PRC1, PRDM15, PRODH, PSAP, PSD2, PSG4, PTPN13, PTPRO, PTPRU, RAB15, RACGAP1, RB1CC1, REG3A, RGL4,
RGS11, RHAG, RHOBTB1, RICTOR, RIN2, RNASEL, RNF19A, RNGTT, RUFY1, SCN11A, SEL1L3, SGCD, SIRT4, SLC12A4, SLC22A16, SLC24A5, SLC25A12, SLC37A3, SLC37A4, SMC4, SMPD1, SOX5, SPG7, SPIDR, SQSTM1,
SRFBP1, SRRM3, SSRP1, STXBP5, SUSD1, SYNE2, SYPL2, SYT11, TAAR2, TCEAL3, TDRD1, TEX10, THAP1, THAP12, THBS3, TLE2, TLN2, TMC5, TMPRSS3, TMTC1, TNR, TP53, TP53TG5, TPX2, TRAF4,
TRARG1, TRHDE, TRIP11, TRO, TSHZ1, TSSK4, TTC16, TULP4, UBASH3A, UBE2C, USF1, USH1G, USHBP1, VPS33B, WDFY4, WDR64, YAP1, ZCCHC3, ZFP2, ZKSCAN2, ZMYM2, ZNF266, ZNF35, ZNF433, ZNF527,
ZNF532, ZNF536, ZNF560, ZNF841, ZYX
